# congenital disorder of glycosylation type I

Organism: Homo sapiens
Source: DISEASES (Jensen lab), knowledge channel; confidence from 1 to 5

A congenital disorder of glycosylation characterized by under-glycosylated serum glycoproteins.

Genes annotated directly (3):
- PMM2 (phosphomannomutase 2): confidence 5, MedlinePlus
- DOLK (dolichol kinase): confidence 5, MedlinePlus
- ALG12 (ALG12 alpha-1,6-mannosyltransferase): confidence 5, MedlinePlus

Identifier: DOID:0050570
Synonyms: congenital disorder of glycosylation type 1
Parent terms: is a congenital disorder of glycosylation
Child terms with annotated genes: congenital disorder of glycosylation Ia (1); congenital disorder of glycosylation Ig (1); congenital disorder of glycosylation Im (1)
